# transmembrane transporter activity

Organism: Gallus gallus
Source: Gene Ontology annotations
Aspect: molecular function
Further genes annotated only to more specific terms: 739
Evidence codes: IBA biological aspect of ancestor; IEA electronic annotation

Enables the transfer of a substance, usually a specific substance or a group of related substances, from one side of a membrane to the other.

Genes annotated directly (1):
- SLC51A (solute carrier family 51 subunit alpha): enables, IBA; IEA

Genes annotated directly: enables, IEA (145):
A0A8V0X5D3, A0A8V0Y7P1, A0A8V0Z2H4, A0A8V0ZCX9, A0A8V0ZSH6, ABCB9, ABCC1, ABCC13, ABCC2, ABCC3, ABCC6, ABCC8, ABCC9, ANKH, AQP1, CGTL, CNNM1, CNNM2, CNNM4, FLVCR2, GJA1, LACAAT2L, LOC101750948, LOC101751878, LOC112530906,
LOC416086, LOC417937, LOC421965, LOC428094, LOC769554, MFSD1, MFSD4B, MFSD7, MFSD8, OSCP1, RALBP1, SLC12A1, SLC12A2, SLC12A3, SLC12A4, SLC12A5, SLC12A7, SLC12A9, SLC13A1, SLC13A2, SLC13A3, SLC13A5, SLC15A1, SLC15A2, SLC15A4,
SLC15A5, SLC16A10, SLC16A13, SLC16A14, SLC16A2, SLC16A3, SLC16A4, SLC16A5, SLC16A6, SLC16A7, SLC16A8, SLC16A9, SLC17A5, SLC17A6, SLC17A8, SLC17A9, SLC18A2, SLC18A3, SLC18B1, SLC22A15, SLC22A15L, SLC22A18, SLC22A2, SLC22A4, SLC22A5,
SLC23A1, SLC23A2, SLC23A3, SLC25A16, SLC29A3, SLC29A4, SLC2A1, SLC2A11, SLC2A11L1, SLC2A11L4, SLC2A11L5, SLC2A12, SLC2A13, SLC2A14, SLC2A2, SLC2A5, SLC2A8, SLC2A9, SLC2A9L, SLC35F1, SLC35F2, SLC35F6, SLC37A1, SLC37A3, SLC37A4,
SLC41A1, SLC41A2, SLC41A3, SLC43A2, SLC44A1, SLC45A1, SLC45A2, SLC45A3, SLC45A4, SLC5A10, SLC5A11, SLC5A12, SLC5A3, SLC5A5, SLC5A6, SLC5A7, SLC5A8, SLC7A1, SLC7A10, SLC7A11, SLC7A13, SLC7A14, SLC7A2, SLC7A3, SLC7A4,
SLC7A5, SLC7A6, SLC7A7, SLC7A9, SLCO1A2, SLCO1B1, SLCO1B3, SLCO1C1, SLCO2A1, SLCO2B1, SLCO3A1, SLCO4A1, SLCO4C1, SLCO5A1, SV2A, SV2B, SV2C, SVOPL, TATDN3, TIMM23

Genes annotated directly: enables, IEA; IBA (27):
- DDO (D-aspartate oxidase)
- LOC107049971 (solute carrier family 22 member 6-like)
- LOC121106434 (thymic stromal cotransporter homolog)
- LOC121108808 (solute carrier family 22 member 6-A-like)
- LOC428335 (hyperpolarization activated cyclic nucleotide-gated potassium channel 2)
- MFSD10 (major facilitator superfamily domain containing 10)
- MFSD14A (major facilitator superfamily domain containing 14A)
- MFSD9 (major facilitator superfamily domain containing 9)
- SLC13A4 (solute carrier family 13 member 4)
- SLC16A12 (solute carrier family 16 member 12)
- SLC22A1 (solute carrier family 22 member 1)
- SLC22A13 (solute carrier family 22 member 13)
- SLC22A13L (solute carrier family 22 member 13-like)
- SLC22A23 (solute carrier family 22 member 23)
- SLC22A3 (solute carrier family 22 member 3)
- SLC22A31 (solute carrier family 22 member 31)
- SLC22A7 (solute carrier family 22 member 7)
- SLC2A6 (solute carrier family 2 member 6)
- SLC44A3 (solute carrier family 44 member 3)
- SLC44A5 (solute carrier family 44 member 5)
- SLC46A1 (solute carrier family 46 member 1)
- SLC46A3 (solute carrier family 46 member 3)
- SLC5A1 (solute carrier family 5 member 1)
- SLC5A9 (solute carrier family 5 member 9)
- SPNS2 (spinster homolog 2)
- SPNS3 (sphingolipid transporter 3 (putative))
- SVOP (SV2 related protein)

Genes annotated directly: enables, IBA (16):
- SLC25A43 (solute carrier family 25 member 43)
- TMEM184A (transmembrane protein 184A)
- SFXN4 (sideroflexin 4)
- SLC25A47 (solute carrier family 25 member 47)
- SLC47A2 (solute carrier family 47 member 2)
- SLC35A5 (solute carrier family 35 member A5)
- SLC47A1 (solute carrier family 47 member 1)
- TMEM184C (transmembrane protein 184C)
- LOC121106450 (solute carrier family 35 member A4)
- SLC25A30 (solute carrier family 25 member 30)
- SFXN3 (sideroflexin 3)
- SLC25A48 (solute carrier family 25 member 48)
- TMEM184B (transmembrane protein 184B)
- SLC51AL (organic solute transporter subunit alpha-like)
- SFXN2 (sideroflexin 2)
- LETM2 (leucine zipper and EF-hand containing transmembrane protein 2)

Identifier: GO:0022857
Parent terms: is a transporter activity
Child terms with annotated genes: amine transmembrane transporter activity (6); neurotransmitter transmembrane transporter activity (10); water transmembrane transporter activity (14); monoatomic ion transmembrane transporter activity (605); molybdate ion transmembrane transporter activity (1); bicarbonate transmembrane transporter activity (29); carbohydrate transmembrane transporter activity (34); polyol transmembrane transporter activity (9); amino acid transmembrane transporter activity (73); polyamine transmembrane transporter activity (7); urea transmembrane transporter activity (5); nucleobase transmembrane transporter activity (4); choline transmembrane transporter activity (11); heme transmembrane transporter activity (6); efflux transmembrane transporter activity (10); organophosphate ester transmembrane transporter activity (40); quaternary ammonium group transmembrane transporter activity (9); alcohol transmembrane transporter activity (6); nucleobase-containing compound transmembrane transporter activity (44); toxin transmembrane transporter activity (2); passive transmembrane transporter activity (424); active transmembrane transporter activity (309); macromolecule transmembrane transporter activity (19); nitric oxide transmembrane transporter activity (1); carbon dioxide transmembrane transporter activity (4); oligopeptide transmembrane transporter activity (11); xenobiotic transmembrane transporter activity (19); carboxylic acid transmembrane transporter activity (129); modified amino acid transmembrane transporter activity (19); vitamin transmembrane transporter activity (22); lipid transmembrane transporter activity (31); acetate ester transmembrane transporter activity (2); azole transmembrane transporter activity (7); carbohydrate derivative transmembrane transporter activity (39); sulfur compound transmembrane transporter activity (46); salt transmembrane transporter activity (3); peptide transmembrane transporter activity (5)
